Organism: Homo sapiens
Source: Probes & Drugs

Targets (4):
- MAPKAP1 (MAPK associated protein 1): biochemical pActivity 6.44
- MLST8 (MTOR associated protein MLST8): biochemical pActivity 6.44
- MTOR (mechanistic target of rapamycin kinase): biochemical pActivity 6.44
- RICTOR (RPTOR independent companion of MTOR complex 2): biochemical pActivity 6.44

Compound: JR-AB2-011
